Organism: Homo sapiens
Source: Harmonizome dataset DISEASES Text-mining Gene-Disease Association Evidence Scores 2025
Set type: disease
Association: gene-disease associations from automated text-mining of biomedical literature
Measurement: association by text-mining

Genes (179):
FLVCR2, ARX, FLVCR1, CEP55, SLC15A5, COL4A1, SLC35B1, TUBA1A, SLC49A3, B3GALNT2, NDE1, L1CAM, COL4A2, TMTC3, WDR62, WDR81, SLC10A5, SLC35A4, SLC35H1, PLPPR5, SLC35E1, ATP13A5, SLC35A5, SLC35B3, RNF157,
AP1S2, POMGNT2, POMK, SLC35D2, CCDC88C, LAMB1, PQBP1, TUBG1, SLC10A4, IFNAR1, MTMR4, MDM4, CRB1, SLC35B4, ABCF3, SLC12A9, SLC35D3, TUBB2B, ATP13A1, SLC45A1, SLC35F1, SLC6A17, ATP13A4, SLC10A6, GPHRA,
LNX1, MPDZ, SLC38A7, SLC44A5, TBR1, SLC6A18, PAFAH1B1, SLC35D1, SLC10A3, SLC9B2, SLC43A3, POMT1, ATP4B, SLC10A7, FKRP, SLC7A14, CEP63, EMX2, ZIC2, VLDLR, RHBG, SLC44A3, MCPH1, SLC16A5, KIF20B,
ZBTB18, RXYLT1, SLC50A1, SLC52A1, SLC25A31, STIL, ASPM, FLNA, SLC4A5, TSKU, SLC49A4, SIX3, ABCF2, FOXG1, STXBP1, SLC36A1, ATP13A3, SLC43A1, SLC5A4, SLC16A6, NANS, SLC6A7, ADAMTSL1, RARS2, CNTLN,
SLC13A1, SLC16A11, ARL13B, FXYD2, SLC7A4, POMGNT1, SLC26A7, BTBD18, SCN3A, SLC9A8, EOMES, TBCD, SLC33A1, PAX6, SLC6A15, GCNT7, TUBB2A, SLC12A8, PEPD, SLC15A3, ARFGEF2, SLC36A2, SLC9A6, DCX, SLC2A13,
ABCD4, SLC9C1, SLC27A6, SLC35A1, RELN, SLC16A9, KIF21B, ADGRG1, SLC5A12, SLC46A1, SLC41A1, SLC35C1, SLC17A9, KIF2A, SLC26A9, SLC30A5, MTMR3, CDKL5, CHP1, NEUROD6, CHRNA2, MTCH1, SLC30A4, SLC38A4, SLC12A2,
SLC43A2, AKT3, TUBB3, SLC17A5, ABCF1, SLC7A6, SLC5A6, RTL8B, SLC2A6, SLC9A2, SLC9A7, DYNC1H1, SLC8A3, SLC15A4, COLGALT1, SLC25A5, SLC9A9, SLC4A10, SLC5A3, SLC19A2, SLC16A8, RBFOX3, SLC52A3, SLC44A2, TUBB,
SLC18A1, SLC2A14, TMA7, NUDC

Gene list: Hydranencephaly
